PD218612
Homo sapiens, Probes & Drugs

Targets (4):
- SI (sucrase-isomaltase): biochemical pActivity 4.45
- MGAM (maltase-glucoamylase): biochemical pActivity 4.45
- GAA (alpha glucosidase): biochemical pActivity 4.45
- MGAM2 (maltase-glucoamylase 2 (putative)): biochemical pActivity 4.45
